# PMC3564263-msb201265-s7.xls-Up-regulated genes-Protein Metabolism

Organism: Homo sapiens
Source: Enrichr library Rummagene signatures
Set type: gene sets mined from supplementary tables of open-access papers
Resource: https://rummagene.com/

Labelled up (80):
- ABL2 (ABL proto-oncogene 2, non-receptor tyrosine kinase)
- ADAMTS19 (ADAM metallopeptidase with thrombospondin type 1 motif 19)
- ADAMTSL1 (ADAMTS like 1)
- ASNS (asparagine synthetase (glutamine-hydrolyzing))
- B4GALT5 (beta-1,4-galactosyltransferase 5)
- CAPN7 (calpain 7)
- CASP3 (caspase 3)
- CDC27 (cell division cycle 27)
- CDC37L1 (cell division cycle 37 like 1, HSP90 cochaperone)
- CDK5R2 (cyclin dependent kinase 5 regulatory subunit 2)
- CDK9 (cyclin dependent kinase 9)
- CDKL4 (cyclin dependent kinase like 4)
- CHSY1 (chondroitin sulfate synthase 1)
- CSTF2 (cleavage stimulation factor subunit 2)
- CTSA (cathepsin A)
- DCC (DCC netrin 1 receptor)
- DDX31 (DEAD-box helicase 31)
- DUSP7 (dual specificity phosphatase 7)
- DYRK2 (dual specificity tyrosine phosphorylation regulated kinase 2)
- DYRK3 (dual specificity tyrosine phosphorylation regulated kinase 3)
- EIF4E3 (eukaryotic translation initiation factor 4E family member 3)
- ELAVL2 (ELAV like RNA binding protein 2)
- EPHB3 (EPH receptor B3)
- EPHX2 (epoxide hydrolase 2)
- ERN1 (endoplasmic reticulum to nucleus signaling 1)
- EXTL3 (exostosin like glycosyltransferase 3)
- FBXO36 (F-box protein 36)
- FRS2 (fibroblast growth factor receptor substrate 2)
- GCNT2 (glucosaminyl (N-acetyl) transferase 2 (I blood group))
- GDAP1 (ganglioside induced differentiation associated protein 1)
- GPT2 (glutamic--pyruvic transaminase 2)
- GSPT2 (G1 to S phase transition 2)
- HSPA2 (heat shock protein family A (Hsp70) member 2)
- HSPB1 (heat shock protein family B (small) member 1)
- ICMT (isoprenylcysteine carboxyl methyltransferase)
- IGF2BP3 (insulin like growth factor 2 mRNA binding protein 3)
- JAK2 (Janus kinase 2)
- KLHL8 (kelch like family member 8)
- MAPKBP1 (mitogen-activated protein kinase binding protein 1)
- MEX3A (mex-3 RNA binding family member A)
- MRPL13 (mitochondrial ribosomal protein L13)
- NEO1 (neogenin 1)
- NFE2L2 (NFE2 like bZIP transcription factor 2)
- NFE2L3 (NFE2 like bZIP transcription factor 3)
- NPEPPS (aminopeptidase puromycin sensitive)
- PACSIN2 (protein kinase C and casein kinase substrate in neurons 2)
- PDK1 (pyruvate dehydrogenase kinase 1)
- PHF21A (PHD finger protein 21A)
- PKD2 (polycystin 2, transient receptor potential cation channel)
- PPP1R16B (protein phosphatase 1 regulatory subunit 16B)
- PPP2R5C (protein phosphatase 2 regulatory subunit B'gamma)
- PPP3CB (protein phosphatase 3 catalytic subunit beta)
- PREP (prolyl endopeptidase)
- PRKACA (protein kinase cAMP-activated catalytic subunit alpha)
- PRKD1 (protein kinase D1)
- PRKN (parkin RBR E3 ubiquitin protein ligase)
- PRMT2 (protein arginine methyltransferase 2)
- RAF1 (Raf-1 proto-oncogene, serine/threonine kinase)
- RDX (radixin)
- RIPK4 (receptor interacting serine/threonine kinase 4)
- RNF19A (ring finger protein 19A, RBR E3 ubiquitin protein ligase)
- ROBO1 (roundabout guidance receptor 1)
- RYK (receptor like tyrosine kinase)
- SAMM50 (SAMM50 sorting and assembly machinery component)
- SBK1 (SH3 domain binding kinase 1)
- SKP2 (S-phase kinase associated protein 2)
- SP3 (Sp3 transcription factor)
- SPOP (speckle type BTB/POZ protein)
- TDRD12 (tudor domain containing 12)
- TESK2 (testis associated actin remodelling kinase 2)
- TMIGD1 (transmembrane and immunoglobulin domain containing 1)
- TRIM25 (tripartite motif containing 25)
- TRIM44 (TRIM family member 44)
- TRIM75 (tripartite motif containing 75)
- TUFM (Tu translation elongation factor, mitochondrial)
- UBE2A (ubiquitin conjugating enzyme E2 A)
- UBE2T (ubiquitin conjugating enzyme E2 T)
- UBE2W (ubiquitin conjugating enzyme E2 W)
- USP29 (ubiquitin specific peptidase 29)
- ZMIZ1 (zinc finger MIZ-type containing 1)

Study: PMC3564263
